# preoptic area

Organism: Danio rerio
Source: ZFIN single-gene phenotypes, by affected structure or process
Aspect: zebrafish anatomy

Area of the forebrain anterior to the posterior tuberculum and the hypothalamus and ventral to the ventral thalamus. See Figure 7, p. 34 in Atlas of Early Zebrafish Brain Development.

Genes whose perturbation gives this phenotype (24):
- sim1a (SIM bHLH transcription factor 1a): (morphology) WT + MO1-sim1a ZDB-PUB-080324-2; (neurosecretory neuron decreased amount) WT + MO2-sim1a ZDB-PUB-090302-11; (decreased amount) WT + MO1-sim1a ZDB-PUB-160203-3
- myt1lb (myelin transcription factor 1-like, b): (decreased amount) WT + MO1-myt1lb + MO2-myt1lb ZDB-PUB-170901-1
- fezf2 (FEZ family zinc finger 2): (physical object quality) fezf2<m808/m808> + MO2-fezf2 + MO3-fezf2 ZDB-PUB-071125-9
- gdnfa (glial cell derived neurotrophic factor a): (decreased distribution) gdnfa<ot218/ot218>; ot80Tg (AB) ZDB-PUB-200626-10; (decreased amount) gdnfa<ot218/ot218>; ot80Tg (AB) ZDB-PUB-200626-10
- oxt (oxytocin): (absent) oxt<zf3182/zf3182> ZDB-PUB-190801-8
- pou3f2b (POU class 3 homeobox 2b): (decreased amount) WT + MO2-pou3f2b ZDB-PUB-160203-3; (absent) WT + MO2-pou3f2b ZDB-PUB-160203-3
- hrh3 (histamine receptor H3): (calcium ion transport into cytosol increased occurrence) hrh3<uol1/uol1>; jf4Tg ZDB-PUB-200804-2
- hepacama (hepatic and glial cell adhesion molecule a): (absent) hepacama<bcn1/bcn1> ZDB-PUB-191123-3
- nr2f1b (nuclear receptor subfamily 2, group F, member 1b): (increased amount) nr2f1b<sud22/sud22> ZDB-PUB-240124-11; (mislocalised) nr2f1b<sud22/sud22> ZDB-PUB-240124-11
- myt1la (myelin transcription factor 1-like, a): (decreased amount) WT + MO1-myt1la + MO2-myt1la ZDB-PUB-170901-1
- disc1 (DISC1 scaffold protein): (increased distribution) disc1<fh292/fh292> (TL) ZDB-PUB-170324-2; (decreased distribution) disc1<fh292/fh292> (TL) ZDB-PUB-170324-2
- pou3f2a (POU class 3 homeobox 2a): (absent) WT + MO1-pou3f2a ZDB-PUB-160203-3; (decreased amount) WT + MO1-pou3f2a ZDB-PUB-160203-3
- nr4a2a (nuclear receptor subfamily 4, group A, member 2a): (adrenergic neuron decreased amount) WT + MO2-nr4a2a ZDB-PUB-080722-25; (lacks parts or has fewer parts of type dopaminergic neuron) WT + MO2-nr4a2a ZDB-PUB-071210-17
- arnt2 (aryl hydrocarbon receptor nuclear translocator 2): (absent) arnt2<hi2639cTg/hi2639cTg> ZDB-PUB-160203-3; (neurosecretory neuron decreased amount) arnt2<m1055/m1055> ZDB-PUB-090302-11
- otpb (orthopedia homeobox b): (morphology) WT + MO2-otpb ZDB-PUB-080324-2
- gnrh3 (gonadotropin-releasing hormone 3): (absent) gnrh3<zf713/zf713> ZDB-PUB-160630-4
- arxa (aristaless related homeobox a): (dopaminergic neuron decreased amount) WT + MO2-arxa ZDB-PUB-120702-56; (dopaminergic neuron decreased amount) WT + MO1-arxa ZDB-PUB-120702-56
- nr4a2b (nuclear receptor subfamily 4, group A, member 2b): (adrenergic neuron decreased amount) WT + MO2-nr4a2b ZDB-PUB-080722-25
- gal (galanin and GMAP prepropeptide): (calcium ion transport increased frequency) gal<md76/md76>; mpn101Tg/mpn101Tg; mpn213Tg/mpn213Tg ZDB-PUB-220302-1; (decreased amount) gal<md76/md76> ZDB-PUB-220302-1
- apc (APC regulator of WNT signaling pathway): (decreased amount) apc<hu745/hu745> ZDB-PUB-180314-2
- otpa (orthopedia homeobox a): (neurosecretory neuron increased amount) otpa<m866/m866>; wz01Tg ZDB-PUB-170119-15; (neurosecretory neuron increased distribution) otpa<m866/m866>; wz01Tg ZDB-PUB-170119-15
- foxg1a (forkhead box G1a): (malformed) foxg1a<sud24/sud24> ZDB-PUB-240222-6; (decreased size) foxg1a<sud24/sud24> ZDB-PUB-240222-6; (decreased amount) foxg1a<sud24/sud24> ZDB-PUB-240222-6; 2 more
- med12 (mediator complex subunit 12): (absent) med12<y82/y82> ZDB-PUB-180314-2
- nr2f1a (nuclear receptor subfamily 2, group F, member 1a): (decreased amount) nr2f1a<sud21/sud21> ZDB-PUB-240124-11

Further genes annotated to more specific terms (3):
ednraa, kiss2, cdnf

Identifier: ZFA:0000470
Synonyms: area praeoptica; area preoptica; preoptic region
Parent terms: is a anatomical entity; is a multi-tissue structure; part of diencephalon
Child terms with annotated genes: magnocellular preoptic nucleus (1); rostral parvocellular preoptic nucleus (2)
